GOBP_RESPONSE_TO_ESTRADIOL
Mus musculus, MSigDB 2026.2.Mm, GO biological process

response to estradiol

Exact source: GO:0032355

Members (119):
- Errfi1 (ERBB receptor feedback inhibitor 1)
- Cbr1 (carbonyl reductase 1)
- Ncoa3 (nuclear receptor coactivator 3)
- Ncoa1 (nuclear receptor coactivator 1)
- Tgfb1 (transforming growth factor, beta 1)
- Calr (calreticulin)
- Nrip1 (nuclear receptor interacting protein 1)
- Endog (endonuclease G)
- Foxa1 (forkhead box A1)
- Mbd3 (methyl-CpG binding domain protein 3)
- Gstp1 (glutathione S-transferase, pi 1)
- Sprr2b (small proline-rich protein 2B)
- Ghsr (growth hormone secretagogue receptor)
- Hpgd (hydroxyprostaglandin dehydrogenase 15 (NAD))
- Ramp3 (receptor (calcitonin) activity modifying protein 3)
- Ddx18 (DEAD box helicase 18)
- Sprr2a1 (small proline-rich protein 2A1)
- Ghr (growth hormone receptor)
- Zfp703 (zinc finger protein 703)
- Fam210b
- Gpx1 (glutathione peroxidase 1)
- Rara (retinoic acid receptor, alpha)
- Mmp15 (matrix metallopeptidase 15)
- Cartpt (CART prepropeptide)
- Pou4f2 (POU domain, class 4, transcription factor 2)
- Ccl2 (C-C motif chemokine ligand 2)
- Ucn (urocortin)
- Sprr2d (small proline-rich protein 2D)
- Egfr (epidermal growth factor receptor)
- Bmp7 (bone morphogenetic protein 7)
- Sstr1 (somatostatin receptor 1)
- Sprr2f (small proline-rich protein 2F)
- Prdm2 (PR domain containing 2, with ZNF domain)
- Cyp19a1 (cytochrome P450, family 19, subfamily a, polypeptide 1)
- Drd2 (dopamine receptor D2)
- Esr2 (estrogen receptor 2 (beta))
- Cflar (CASP8 and FADD-like apoptosis regulator)
- Slc6a4 (solute carrier family 6 (neurotransmitter transporter, serotonin), member 4)
- Penk (preproenkephalin)
- Mbd2 (methyl-CpG binding domain protein 2)
- Kif18a (kinesin family member 18A)
- Strn3 (striatin, calmodulin binding protein 3)
- Mapk15 (mitogen-activated protein kinase 15)
- Tacr1 (tachykinin receptor 1)
- Eno2 (enolase 2, gamma neuronal)
- Ptch1 (patched 1)
- Myod1 (myogenic differentiation 1)
- Sfrp1 (secreted frizzled-related protein 1)
- Gpx4 (glutathione peroxidase 4)
- Cat (catalase)
- Map1b (microtubule-associated protein 1B)
- Ccna2 (cyclin A2)
- Col1a1 (collagen, type I, alpha 1)
- Hspa8 (heat shock protein family A (Hsp70) member 8)
- Kcnj11 (potassium inwardly rectifying channel, subfamily J, member 11)
- F7 (coagulation factor VII)
- Fgf10 (fibroblast growth factor 10)
- Itga2 (integrin alpha 2)
- Stat3 (signal transducer and activator of transcription 3)
- Tacr3 (tachykinin receptor 3)
- Ass1 (argininosuccinate synthetase 1)
- H2az1 (H2A.Z variant histone 1)
- Wnt7a (WNT family member 7A)
- Myog (myogenin)
- Ihh (Indian hedgehog)
- Crhbp (corticotropin releasing hormone binding protein)
- Socs2 (suppressor of cytokine signaling 2)
- Pou4f1 (POU domain, class 4, transcription factor 1)
- Arnt2 (aryl hydrocarbon receptor nuclear translocator 2)
- Casp3 (caspase 3)
- Prkca (protein kinase C, alpha)
- Gh (growth hormone)
- Stat5b (signal transducer and activator of transcription 5B)
- Ccdc62 (coiled-coil domain containing 62)
- Htr5a (5-hydroxytryptamine (serotonin) receptor 5A)
- Aldh1a2 (aldehyde dehydrogenase family 1, subfamily A2)
- Nos3 (nitric oxide synthase 3, endothelial cell)
- Nr2f2 (nuclear receptor subfamily 2, group F, member 2)
- Esr1 (estrogen receptor 1 (alpha))
- Lcor (ligand dependent nuclear receptor corepressor)
- Gpi1 (glucose-6-phosphate isomerase 1)
- Msx2 (msh homeobox 2)
- Ezh2 (enhancer of zeste 2 polycomb repressive complex 2 subunit)
- Rgs9 (regulator of G-protein signaling 9)
- Cst3 (cystatin C)
- Cbr1b (carbonyl reductase 1B)
- Areg (amphiregulin)
- Igfbp2 (insulin-like growth factor binding protein 2)
- Sstr2 (somatostatin receptor 2)
- Kat5 (K(lysine) acetyltransferase 5)
- Fosl2 (fos-like antigen 2)
- Postn (periostin, osteoblast specific factor)
- Ctnnb1 (catenin beta 1)
- Pcna (proliferating cell nuclear antigen)
- Mmp2 (matrix metallopeptidase 2)
- Dnmt3a (DNA methyltransferase 3A)
- Lep (leptin)
- Ruvbl2 (RuvB-like AAA ATPase 2)
- Hsf1 (heat shock factor 1)
- Dusp1 (dual specificity phosphatase 1)
- Cxcl2 (C-X-C motif chemokine ligand 2)
- Il10 (interleukin 10)
- Ogg1 (8-oxoguanine DNA-glycosylase 1)
- Ppp1r9b (protein phosphatase 1, regulatory subunit 9B)
- Txnip (thioredoxin interacting protein)
- Ccnd1 (cyclin D1)
- Eef2 (eukaryotic translation elongation factor 2)
- Csn1s1 (casein alpha s1)
- Actr3 (ARP3 actin-related protein 3)
- Sprr2e (small proline-rich protein 2E)
- Gper1 (G protein-coupled estrogen receptor 1)
- Cryab (crystallin, alpha B)
- Ggt1 (gamma-glutamyltransferase 1)
- Ptgfr (prostaglandin F receptor)
- Dhh (desert hedgehog)
- Oxt (oxytocin)
- Glrx (glutaredoxin)
- Casp9 (caspase 9)
- Grn (granulin)
